# Promyelocytes, Blood

Organism: Homo sapiens
Source: singleCellBase
Tissue: Blood

Markers, PMID 30949159 (7):
- ELANE (elastase, neutrophil expressed)
- CTSG (cathepsin G)
- RNASE2 (ribonuclease A family member 2)
- AZU1 (azurocidin 1)
- PRTN3 (proteinase 3)
- PRSS57 (serine protease 57)
- MPO (myeloperoxidase)

Markers, PMID 33248817 (12):
ACP3, CTSS, GLB1, IRF1, ITM2B, NCOA1, P2RX1, SCL11A1, SP110, STAT1, TREM1, TRIM22

Subtypes: Promyelocytes-myelocyte
Papers: Single-Cell Transcriptome Analysis of CD34+ Stem Cell-Derived Myeloid Cells infected with Human Cytomegalovirus | A Shift Towards an Immature Myeloid Profile in Peripheral Blood of Critically Ill COVID-19 Patients
